GO term: bent DNA binding
Species: Dictyostelium discoideum
Database: Gene Ontology annotations
Description: Binding to DNA in a bent conformation.
Identifier: GO:0003681
Parent terms: is a DNA binding
Aspect: molecular function
Evidence codes: IBA biological aspect of ancestor

Genes annotated directly (1):
- DDB_G0274687 (hypothetical protein): enables, IBA
